Organism: Mus musculus
Source: Gene Ontology annotations
Aspect: biological process
Evidence codes: IBA biological aspect of ancestor; IDA direct assay; IEA electronic annotation; IGI genetic interaction; IMP mutant phenotype

Genes annotated directly (11):
- Foxl2 (forkhead box L2): acts upstream of or within, IMP PMID:15056605
- Fbn2 (fibrillin 2): involved in, IEA
- Rarg (retinoic acid receptor, gamma): acts upstream of or within, IGI with Rarb PMID:16207763
- Mfap5 (microfibrillar associated protein 5): involved in, IBA
- Rarb (retinoic acid receptor, beta): acts upstream of or within, IGI with Rarg PMID:16207763
- Efemp1 (epidermal growth factor-containing fibulin-like extracellular matrix protein 1): involved in, IEA
- Vax2 (ventral anterior homeobox 2): acts upstream of or within, IDA PMID:10595508; IMP PMID:11830579
- Fbn1 (fibrillin 1): involved in, IEA
- Aldh1a3 (aldehyde dehydrogenase family 1, subfamily A3): acts upstream of or within, IGI with Aldh1a1 PMID:16207763; IMP PMID:16207763; IGI with Aldh1a1 PMID:16611695; IMP PMID:16611695
- Mfap2 (microfibrillar-associated protein 2): involved in, IBA; IEA
- Aldh1a1 (aldehyde dehydrogenase family 1, subfamily A1): acts upstream of or within, IGI with Aldh1a3 PMID:16207763; IGI with Aldh1a3 PMID:16611695

Further genes annotated to more specific terms (26):
- Zeb1 (zinc finger E-box binding homeobox 1)
- Ihh (Indian hedgehog)
- Phactr4 (phosphatase and actin regulator 4)
- Cryaa (crystallin, alpha A)
- Pax6 (paired box 6)
- Bmp7 (bone morphogenetic protein 7)
- Cited2 (Cbp/p300-interacting transactivator, with Glu/Asp-rich carboxy-terminal domain, 2)
- Kdm2b (lysine (K)-specific demethylase 2B)
- Frs2 (fibroblast growth factor receptor substrate 2)
- Lrp6 (low density lipoprotein receptor-related protein 6)
- Six3 (sine oculis-related homeobox 3)
- Sp3 (trans-acting transcription factor 3)
- Sox11 (SRY (sex determining region Y)-box 11)
- Tbx2 (T-box 2)
- Foxf2 (forkhead box F2)
- Th (tyrosine hydroxylase)
- Tfap2a (transcription factor AP-2, alpha)
- Pax2 (paired box 2)
- Fzd5 (frizzled class receptor 5)
- Prox1 (prospero homeobox 1)
- Sp1 (trans-acting transcription factor 1)
- Hipk1 (homeodomain interacting protein kinase 1)
- Arid1a (AT-rich interaction domain 1A)
- Hipk2 (homeodomain interacting protein kinase 2)
- Twist1 (twist basic helix-loop-helix transcription factor 1)
- Stra6 (stimulated by retinoic acid gene 6)

GO term: embryonic eye morphogenesis
The process occurring in the embryo by which the anatomical structures of the post-embryonic eye are generated and organized.
Identifier: GO:0048048
Parent terms: is a embryonic organ morphogenesis; is a eye morphogenesis
Child terms with annotated genes: embryonic camera-type eye morphogenesis (28)
